Gene list: PMC3091413__F5
Species: Homo sapiens
Database: Harmonizome dataset PFOCR Pathway Figure Associations 2023
Description: Results of pathway prediction and network modeling showing interactions between genes containing SNPs associated with risk for breast cancer and genes involved in the Notch signaling and other biological pathways based on the Asian population (Pathway Figure Optical Character Recognition, )
Study: PMC3091413
Link: https://pfocr.wikipathways.org/figures/PMC3091413__F5.html
Set type: pathway

Genes (53):
- ABL1 (ABL proto-oncogene 1, non-receptor tyrosine kinase)
- AR (androgen receptor)
- BRCA1 (BRCA1 DNA repair associated)
- CBL (Cbl proto-oncogene)
- CCNA1 (cyclin A1)
- CCNA2 (cyclin A2)
- CDK2 (cyclin dependent kinase 2)
- CDK9 (cyclin dependent kinase 9)
- CHEK1 (checkpoint kinase 1)
- COL1A1 (collagen type I alpha 1 chain)
- CREBBP (CREB binding lysine acetyltransferase)
- DLL1 (delta like canonical Notch ligand 1)
- E2F1 (E2F transcription factor 1)
- EP300 (EP300 lysine acetyltransferase)
- ESR1 (estrogen receptor 1)
- FBXW7 (F-box and WD repeat domain containing 7)
- FYN (FYN proto-oncogene, Src family tyrosine kinase)
- GSK3B (glycogen synthase kinase 3 beta)
- HDAC1 (histone deacetylase 1)
- HEY2 (hes related family bHLH transcription factor with YRPW motif 2)
- IGF1 (insulin like growth factor 1)
- IGFBP3 (insulin like growth factor binding protein 3)
- JAG1 (jagged canonical Notch ligand 1)
- JAG2 (jagged canonical Notch ligand 2)
- MAML1 (mastermind like transcriptional coactivator 1)
- MCC (MCC regulator of Wnt signaling pathway)
- MDM2 (MDM2 proto-oncogene)
- MNAT1 (MNAT1 component of CDK activating kinase)
- MSH6 (mutS homolog 6)
- MYC (MYC proto-oncogene, bHLH transcription factor)
- NCOA6 (nuclear receptor coactivator 6)
- NOTCH1 (notch receptor 1)
- NOTCH2 (notch receptor 2)
- NOTCH3 (notch receptor 3)
- NUMB (NUMB endocytic adaptor protein)
- PCNA (proliferating cell nuclear antigen)
- PRKDC (protein kinase, DNA-activated, catalytic subunit)
- PSEN1 (presenilin 1)
- PTEN (phosphatase and tensin homolog)
- PTK2 (protein tyrosine kinase 2)
- PXN (paxillin)
- RAF1 (Raf-1 proto-oncogene, serine/threonine kinase)
- RB1 (RB transcriptional corepressor 1)
- RBL1 (RB transcriptional corepressor like 1)
- RBL2 (RB transcriptional corepressor like 2)
- RFC1 (replication factor C subunit 1)
- SKP2 (S-phase kinase associated protein 2)
- SMARCA4 (SWI/SNF related BAF chromatin remodeling complex subunit ATPase 4)
- SORBS1 (sorbin and SH3 domain containing 1)
- TBP (TATA-box binding protein)
- UBC (ubiquitin C)
- XIAP (X-linked inhibitor of apoptosis)
- XRCC6 (X-ray repair cross complementing 6)
